PD231964
Homo sapiens, Probes & Drugs

Targets (4):
- ALDH1A1 (aldehyde dehydrogenase 1 family member A1): biochemical pActivity 4.4
- NPC1 (NPC intracellular cholesterol transporter 1): biochemical pActivity 5.85
- RAB9A (RAB9A, member RAS oncogene family): biochemical pActivity 6.15
- SMN1 (survival of motor neuron 1, telomeric): biochemical pActivity 4.95
